SLC7A9
Homo sapiens, miEAA, miRTarBase mature

microRNAs (2):
hsa-miR-142-3p hsa-miR-335-5p
